# Ciprofibrate

Organism: Homo sapiens
Source: DSigDB
Evidence: ChEMBL activity

Targets (2):
- JUN (Jun proto-oncogene, AP-1 transcription factor subunit)
- MPHOSPH8 (M-phase phosphoprotein 8): Potency 39810.7 nM
